Schaaf-Yang syndrome
Homo sapiens, Alliance of Genome Resources disease annotations

A syndrome characterized by delayed psychomotor development, impaired intellectual development, hypotonia, and behavioral abnormalities that has material basis in heterozygous mutation in the maternally imprinted gene MAGEL2 on chromosome 15q11.2.

Identifier: DOID:0111715
Synonyms: Chitayat-Hall syndrome; distal arthrogryposis with hypopituitarism, mental retardation, and facial anomalies; MAGEL2-related condition; MAGEL2-related Prader-Willi-like syndrome; MAGEL2-related PWLS; Prader-Willi-like syndrome
Parent terms: is a distal arthrogryposis; is a intellectual disability; is a Prader-Willi syndrome; is a Craniofacial Abnormalities; is a hypopituitarism
Evidence codes: IAGP association of genotype and phenotype; IEP expression pattern

Associated genes (2):
- CYFIP1 (cytoplasmic FMR1 interacting protein 1): marker, IEP PMID:17435464
- MAGEL2 (MAGE family member L2): implicated, IAGP
